Set: DNA-templated transcription termination
Species: Homo sapiens
Database: Harmonizome dataset GO Biological Process Annotations 2023
Description: The cellular process that completes DNA-templated transcription; the formation of phosphodiester bonds ceases, the RNA-DNA hybrid dissociates, and RNA polymerase releases the DNA. (Gene Ontology, GO_0006353)
Link: http://amigo.geneontology.org/amigo/term/GO_0006353
Set type: biological process
Association: gene-biological process associations from curated gene annotations
Measurement: association by literature curation

Genes (17):
SSU72, SMN1, MTERF2, POLR1H, POLR2A, XRN2, NKX2-1, SCAF8, POLR3K, PRMT5, MAZ, CAVIN1, MED18, MTERF1, FOXE1, SETX, PCF11
